# JNK-IN-5A

Organism: Homo sapiens
Source: DSigDB
Evidence: kinase inhibitor profiling, LINCS panel

Targets (2):
- MAPK10 (mitogen-activated protein kinase 10): 1.0% of control activity at 10uM
- MAPK9 (mitogen-activated protein kinase 9): 4.8% of control activity at 10uM
